microRNA set: GO0015026 coreceptor activity
Species: Mus musculus
Database: miEAA, miRWalk GO mature

microRNAs (12):
- mmu-miR-541-5p
- mmu-miR-122-5p
- mmu-miR-124-3p
- mmu-miR-9-5p
- mmu-miR-758-3p
- mmu-miR-17-5p
- mmu-miR-301b-3p
- mmu-miR-181a-5p
- mmu-miR-340-5p
- mmu-let-7b-5p
- mmu-miR-29b-3p
- mmu-miR-503-5p
